# MAP4K1 (mitogen-activated protein kinase kinase kinase kinase 1)

Organism: Homo sapiens
Source: KEA3, GTEx.coexp library
Content: genes co-expressed with the kinase across GTEx samples

Co-expressed genes (299):
PYHIN1, RUBCNL, SLAMF1, LAX1, LINC01480, TMEM131L, PLCB2, LPXN, GPR132, TMC8, LY86, GPR183, P2RX5, MAP4K2, MOB3A, DUSP2, SYK, RHOF, CD19, HSH2D, SLFN12L, CLEC2D, PSMB8, SIT1, CYTH1,
TNFAIP8, NUP210, APOBEC3C, TMC6, PSMB9, FERMT3, LINC00528, BLNK, CD86, POLD1, GFI1, NCF1, KCNA3, TNFSF9, SLAMF6, HLA-F, PTPN22, PSMB8-AS1, LMNB1, MCOLN2, IRF5, IL12RB1, SCIMP, PNOC, PDCD1,
PCED1B-AS1, DEF6, GPR174, HLA-DQB1, BAX, LIMD2, PLCG2, CENPM, LINC00426, ZAP70, LINC02384, STK10, GPR15, HLA-DPA1, HELB, SIDT1, HLA-DPB1, CD74, UNC93B1, CXCR5, APOBEC3G, STAP1, GVINP1, PIM2, BFSP2,
EAF2, PIK3R5, IFNAR2, IKZF1, RASAL3, SLAMF7, TAP1, SKAP1, TCL1A, CXorf38, LAT2, SAILR, CARD11, CD69, BTLA, SNX20, LINC01800, MYBL2, CCR6, HLA-DRA, RHOH, P2RY8, ZNF101, LY75, CD37,
FCRL5, TNF, NCR3, ISG20, FAM30A, SLFN13, HLA-DOA, GNGT2, ABI3, AIM2, SP140, LILRB1, LTB, LINC01781, ITGB7, HVCN1, GPR55, TMSB4X, APOBEC3H, KLHDC7B, ARHGAP30, LINC00926, TLR10, CD79B, PARP15,
ZBP1, MICB, IL21R, LY9, UBASH3A, ARHGEF1, CORO1A, HCP5, CDC42SE2, BCAS4, ITGA4, GRK2, EML2-AS1, DOCK8, NRROS, ARHGAP4, ARHGAP45, VPREB3, PTPRCAP, PSME1, SPIB, TNFRSF13B, DOCK2, SP140L, CD53,
SASH3, IL10RA, PIK3AP1, PIK3CD, TLR7, CD28, ZNF831, CLEC17A, VOPP1, CD244, ACAP1, KLHL6, PTPN7, TBX21, IL2RG, IRF4, RINL, CIITA, HLA-DQA1, TCF7, OAS2, SH3KBP1, ARID3A, TXK, P2RY10,
CD180, INPP5D, ITGB2-AS1, CD96, PIF1, PAX5, WIPF1, FGD2, PLEK, TTC24, LYN, TSPOAP1-AS1, LINC01215, LINC00996, TRAF1, SIPA1, RUNX3, IRF8, CD1C, BATF, CD79A, ITGAL, PDE6G, IL27RA, FCRLA,
IRF7, ANXA2R, TYK2, TNFRSF8, CERKL, CSK, TRAF3IP3, RAC2, IL2RB, RUFY4, PTPN6, CD48, CD2, CD52, CD300A, PATL2, NIN, MS4A1, PRAMENP, NLRC5, FMNL1, CD84, NFKBID, MCM2, MYO1G,
PSD4, APOBEC3F, STK4, SIRPG, IFNG-AS1, MCM5, IL9R, IL16, NIBAN3, CD6, TBC1D10C, NAPSB, WDFY4, SPN, TRIM22, CCDC88C, AKNA, BTK, UCP2, SP110, ANKRD44, MOB1A, CORO7, SEPTIN1, BTN3A2,
HLA-DMB, CD27, IL24, PARVG, POU2F2, NLRC3, NFKBIE, MEF2B, POU2AF1, RNASET2, TMEM156, SCARNA9, MFNG, RCSD1, CYTIP, CCR7, IRAG2, HLA-A, GRAP, PSMB10, LCK, CLECL1, TIGIT, LAPTM5, HCST,
CD22, TNFRSF13C, CNR2, DENND1C, APOBEC3D, CD70, FCER2, MIR5195, HLA-DOB, LSP1, BLK, RFX5, CXCR3, DENND2D, IKZF3, TNFRSF17, SEPTIN6, ZC3H12D, FCMR, TASL, LINC00618, ADGRG5, EPSTI1, NCKAP1L
